Organism: Mus musculus (genes given as human orthologs)
Source: Harmonizome dataset Allen Brain Atlas Adult Mouse Brain Tissue Gene Expression Profiles
Set type: tissue
Association: gene-tissue associations by differential expression of gene across tissues
Measurement: gene expression by in situ hybridization

High expression (552):
CNFN SART1 CAPG PFKFB1 SYNE4 SPATC1L FAIM KRT81 LRP12 OSGEPL1 ZNF438 DDA1 TCEANC2 HOXB6 HSP90AB1 TNNI2 IVD PLA2G12A NFAM1 POLM F2RL2 NMU ATP9A CHRNE UBXN7
DLX3 SHLD2 PTGFR PCDHB2 TAF13 C16orf54 ANKRD13C TOR1AIP1 RARRES1 AFM PLCD4 ADAMTS20 C1orf53 TRMT2B PTRH1 PLA2G2D SERTAD3 PAX8 CCDC87 RAB38 PIK3R6 TMED6 TEN1 CBX1 EBF1
ING5 MUM1 PHOX2B C5AR1 MICU3 ZNF384 CLDN17 SEMA5B GP2 E2F4 GEMIN7 SPATA20 TNS4 GPANK1 SH2D4A PTPN7 VARS2 HOXB5 PCDHB11 ELAC2 COXFA4L3 FBXO36 MORC4 SUPT16H KIAA2013
PAIP2 RALGPS1 URGCP GLYAT CFAP300 LMO4 POU3F2 STPG3 NAT10 TRIM2 HABP4 CA13 TICAM2 PAQR3 VIT A4GALT RRH CBFA2T2 CAMTA1 H2AJ POLD3 PFKFB3 TAS1R3 GRIK4 PPP2R5E
CEP57L1 TROAP TMEM171 HOXA3 RPL7A ARID5B TOMM40 THG1L ASB6 ACTR10 LEPROTL1 MIDEAS CARD19 ERICH6B GFER RSPO4 FLVCR2 IFT88 USP31 MRTO4 MISP TRIM29 CR1L TBC1D12 IKZF4
TXLNG TGFBRAP1 PLK1 ENTPD7 RBM19 GIMAP1-GIMAP5 PMS2 DHCR7 ATG16L2 C1orf216 PI4K2A KMT2B FNDC7 ARPC5L MPZ KIAA0930 EP400 ZNF729 LPAR6 HOXC6 ABCA5 KCNA1 CENPL HSPB6 UBASH3A
ZNF592 CNOT6 H2BC18 SAMD4A ATP6V1G1 YOD1 ZNF24 RILP SYNC CACNA2D4 NEURL3 SLC34A1 IL18RAP TIMM17A PGF HSD17B1 UBAC1 HOXA5 TBC1D5 SHROOM2 UBTD1 EMID1 NAT9 MRPL45 ZC3H6
LRRC8E KARS1 SNPH SCUBE3 CDKN2AIP SLC60A2 GLP2R HIGD1B CYP4F8 MEIS3 SMIM3 ARSI ASIC1 KANSL1L KCNQ1 AGBL1 SLC18A3 RALBP1 TAF2 NAP1L2 TLCD3B GEN1 HOXA2 YWHAZ RABEP2
ADAMTS5 VPS41 TTLL1 IBSP EPHA10 IQSEC3 PODN PPIL1 GATA2 PDCD10 DUSP28 GDI2 NUBP1 FBXL17 RSAD1 LOC101928991 KLC4 POC5 GAB3 PROX2 POGLUT1 TBCB MAPK6 CRAMP1 BAZ1B
TRPM2 TSHZ1 NDUFA12 PPP1R16A KIAA0825 MAPK13 PTHLH SFMBT2 SERPINB1 GABRA2 SSRP1 ABCA3 EIF3A SPZ1 PHAX SNX3 IWS1 WIF1 GAL CBX3 HOXA4 AAMDC PLIN2 PAM16 CD274
PREPL FBXO31 CIAO1 PPP2R1A CCDC178 LOC100132146 HOXC4 MBP GLOD5 HORMAD2 SLC45A4 BCAS2 CRLF2 SEPTIN10 VEGFA DDIT4 RAB3A C16orf95 DKC1 PDLIM2 HTR5A AGTPBP1 CMC1 ZNF354C TOPORS
LYG1 TNFSF13B SKP2 GJA8 TAGLN2 SLC40A1 SLC22A8 TCAF2 IMPDH1 ZBTB37 GALNT6 SPTA1 CNTRL RPL6 PCYOX1L TBX20 GLUD1 IFNAR1 STK35 INTS1 TTC39A PPT1 UNCX DBH CYP26B1
KANSL3 PCDHB15 HPD RAB10 NPPC CHGA TBX6 ADGRL2 PINX1 GFUS UCK2 PTCRA SCOC C5AR2 PPHLN1 BICRA HMGCLL1 FUNDC1 FAM217B FNBP4 EIF1AY CAMSAP3 FOXR2 ADAP2 VWA5B2
AZIN2 UBXN11 BICD2 APOA4 HOXB1 NDRG2 TFAP2A CLUH THUMPD2 NSMCE4A LYZL6 SALL3 CLGN DOCK8 TMEM242 SCG3 BCL7B MPP1 STOML2 USP36 ARF4 LYSMD2 ITGBL1 C14orf39 LAYN
TAS2R4 HSPB1 MGAT4A ACBD6 TAS2R41 CYB561A3 EBF3 DVL2 SLC44A1 KCNIP1 ANKRD60 HSDL1 IKZF1 HDAC2 NKIRAS2 FASTKD1 TMEM35A NEK4 RANBP17 ASXL2 ARHGEF1 HHIPL1 NCAPH2 MYRFL ABCC8
DCAF10 IL33 AMOTL2 ZFX F7 TLCD3A ISX KCNJ14 PICK1 ADAM9 TKFC GALNT15 RASAL3 DTNBP1 RTP1 FAM168B PIRT MAFG CFAP263 TIFAB SNAP25 CIB4 PYGO2 ANXA2 NR1H2
DNAJC25 GNAZ DNAJB7 RNF20 IZUMO1R NXF1 CREB3L2 CPT1A AASS DBX2 WASF2 ST8SIA1 GAS2 GPATCH2L PDE6D PLD5 SLC38A2 AHCYL1 GOLT1B VSX2 ATP13A2 CLPTM1 BMPR1B KCNH5 GJC3
ASCC1 MOS MMP25 CENPP FAF1 IFT54 FBXO28 LRP3 SNRPD1 ENTPD3 CCDC59 GOLPH3L SEMA6B IFT46 CTR9 CD46 CHD6 RASSF7 LOC100129361 HADHA EVI2A ASPRV1 CITED1 NPVF FBXO7
SPG7 LINGO4 MRPL13 BARX1 MAP4K4 CCR6 PGAP1 DOK1 TSPYL5 SLCO6A1 STAT5A DCAF12L2 CLDND1 SRGAP2 ALDOA MRRF KLHL18 KLHDC2 RPS19BP1 SULT1B1 TNRC18 PYCR3 SAMD10 AGTR1 NAIF1
FLI1 IQCB1 GUCA2A GM2A PRELID3A DENR UTRN PCMTD1 GK2 BAZ1A TM4SF4 SRPRA CIMIP2B CCDC121 GABPB1 ACSL6 EML4 SLC6A16 RNASEH2A MAPK3 NAA10 MLXIP PPEF1 CHIC2 TRMT112
PTGIR FRRS1 CAPN5 SLC9A1 PRDM14 HOXB4 BDKRB2 SRM ARRDC3 ADRM1 PNPLA6 CPSF3 CD177 SEC24C TTC33 PHGDH ADGRF1 PKNOX1 ADAMTSL2 CDX2 BTRC FOXI2 PSMD12 WNT5B PRKAR1A
BRMS1 C2CD2 LASP1 EFCC1 ALG1 CAMKMT MRPS6 SERINC1 NR1D2 BCL2L15 CHP2 MC4R UBFD1 CSNK1D GABRA3 ANKRD16 RASA3 RGS10 ARF5 GGN TBX10 DHX29 TRAF3IP3 COPS7B HOXB2
SCFD2 B3GALT5

Low expression (532):
MERTK, PRR12, AHR, FAM110A, MLYCD, CGAS, SETX, CPA3, CORT, ACER3, TDRD5, ARMCX2, C2CD4C, CD69, TSGA13, WDR26, PANK1, MAP3K10, GLT6D1, IVNS1ABP, NME6, PCDHGA6, SYNGR1, PKM, LLPH,
TRPT1, MAU2, VPS26A, CREB3, TMEM200A, MTFR1L, CDPF1, OR4Q3, TRPM6, WDR48, CUZD1, KBTBD7, MED27, LOC100506944, ZNF287, TCP11L2, ZAP70, SPCS1, SH3D19, KLHL20, SLC25A21, CBX7, SERPINA9, DCAF13, ATP6V1F,
ACAD10, CPXM2, RAD9B, CHAC2, GRAMD1A, TTK, MCRIP1, SCP2D1, LECT2, ECI1, TRIM55, CDK20, TM9SF3, MAPK7, KRAS, MFAP3, VCF1, SOX18, FCRLA, FRY, BMP8A, PXDN, SMAP1, TMEM183A, COTL1,
ST6GAL2, TMCO6, CCAR2, TLE3, PRMT6, P4HA1, PTPRN2, ALDH3A2, RPL13, NEUROG2, TMEM256, USP4, NDUFAF3, MTTP, SFI1, SRSF11, CCSAP, CBR4, NHLRC2, ZNF236, MIS12, PACRGL, SYTL4, SPATS2, ATP6V0D1,
SLC25A42, TBCK, CD53, KIF18A, AWAT2, SPRED1, HSD3B7, NDEL1, ADIPOQ, CALHM2, MYNN, UBE2A, OTOS, DNAJB11, NEXN, EIF3L, SLC25A27, TRIR, ZNF627, OSBP, RBM12B, RNASE2, SMAP2, PRP4K, CXXC4,
RPS14, ARFGAP3, TRAPPC14, OR2C1, C1orf185, ZNF416, OXSM, SLC26A4, LACTB2, CYP3A5, PPP4R4, DVL1, AMMECR1L, UNKL, PRSS37, SMG7, VAMP3, IRAK1BP1, SLC16A12, NUDC, ZNF777, DCTN3, FOXO3, GABRA1, COPZ1,
SUN1, XPC, RAP2A, COG2, TNR, MYG1, TUBGCP2, ANXA13, AP3M2, RCHY1, CYC1, POLB, SETDB2, NUDT1, SUCO, YBX3, FMO2, FGA, GLB1, SLC1A5, UPF1, NCBP3, NIBAN1, CFAP74, ECT2,
TM4SF5, AUP1, UPB1, BZW1, RELCH, FKBP1A, VMAC, RBM34, HRAS, ZDHHC4, MIEF2, TWSG1, RNF14, NEIL1, GTF2H1, C7, BORCS7, TEPSIN, DYNC2LI1, LDHC, CYBB, BBS4, TTC5, IQCC, PALM,
RHPN1, PYGO1, FERMT2, PDC, TBC1D13, MTA1, TLN1, TAB3, TBXT, INPPL1, EIF4E2, LRRC45, TAS2R10, PCGF1, RNF180, FOXP4, NCOA3, ENOX1, DDB2, CA5A, GPR50, CMTR1, WFIKKN2, ATAD1, SH3BP2,
ARCN1, TNFRSF17, RPL22, PIANP, METTL16, NOL4L, INHA, GAL3ST1, TMEM245, C6orf62, MRPS31, SDHC, HNRNPK, RNASE13, PDZRN4, LOXL3, FMO1, EMC3, RCOR2, MAMDC2, ELF1, RUBCN, CHAF1A, ACTG1, POLDIP3,
GIPC1, CDC42EP2, VPS33A, PRAG1, ZNF644, SAXO5, VTI1B, TMEM50A, LIN37, EXD1, TYROBP, HBS1L, ACTRT2, SLC39A10, CBY1, CORO1B, TMEFF2, SYS1, APEX2, ETF1, PIK3IP1, RPTOR, ZNF280D, INCA1, RFX2,
TMED10, GJB4, CABIN1, ODAM, PHLDA1, ZHX1, BNIP2, TCTA, TBC1D8, ING2, ARPC3, SLC4A1, PCBP4, DDX24, EPS8L2, GAST, VGLL2, RHOT2, CLP1, GPAT3, PRXL2A, TUBGCP5, TRIT1, PHTF2, CCDC17,
COMMD3, ARHGAP20, CNOT6L, LRAT, ECHDC1, SFXN2, ABCA13, SETD3, ATM, RITA1, CSNK1E, RCE1, SH3RF2, FABP1, PM20D1, OTOA, LNX2, SAYSD1, DHRS7B, BAIAP2, BBS9, COMT, DNAJC5B, METTL1, ANTXR1,
TNN, DNAH12, TSNAX, KEL, NPEPPS, NUDT3, CGGBP1, RCN3, SUPT5H, CHPF2, ALG8, PPP6R1, ERI1, BRIP1, HAUS5, DCLRE1B, CD247, TRMT44, NT5DC2, KIF15, MRPL16, SLC25A19, SECTM1, NME7, MCCC2,
PREP, NOPCHAP1, TMEM219, OR6A2, MORN5, CFP, GAPVD1, GPS1, ZNF436, UBE2H, SOX9, APOF, CKB, ANKRD44, CLSTN3, EXOSC7, CPSF1, ELFN2, AGFG1, CPLX3, AGO3, RAB11FIP3, DOLPP1, FAM180A, RAB24,
SELENOW, MEGF6, BANF1, MRPS16, PACSIN1, OR9Q1, PRSS45P, ARL3, DMAC1, MEX3D, TMC5, MITD1, KCTD2, PDE4DIP, KCND3, ALKBH8, RAB1A, UBE2D3, C1orf21, TSPOAP1, ANKDD1B, PSMA1, RARG, MXD4, CATSPERB,
LRP8, CRISP1, ARL2BP, MYCBP, ME3, SLC75A1, CD63, PTGES3L, NOL4, TENT5A, ATXN7L1, RPS3, SRPX, CIRSR, EBP, HERC1, ST18, DGKG, FLCN, ABRA, IQUB, CAMKK2, ZDHHC14, NOX4, LMBR1,
TNPO2, BTBD6, CEND1, AZGP1, RAB11FIP4, SEC13, TP53RK, NSD3, C10orf53, BLK, EDC4, BMP1, APBB3, CLEC4G, TFAM, GPR142, BNIP5, GRK6, TMEM132A, PTPDC1, DNAJC10, MYSM1, TMEM167B, LMBRD1, PPME1,
SIMC1, DR1, SHE, GRN, SLC38A5, PSMB4, TRIM8, NELL2, PLPP5, HYOU1, EIF2B2, FER, RAD51B, ZFAND6, PLA2G4E, DLGAP4, GEMIN6, YDJC, YIPF5, LUC7L, PEA15, DOHH, SLC41A2, LRRC41, RAC1,
MTIF2, LUC7L3, NOB1, FERRY3, ZNF565, EIF5A, GSTP1, SHPRH, SLC61A1, MADD, MLLT3, NWD1, BRK1, CLEC7A, SLC30A8, CST6, PIWIL1, ERGIC1, FLRT1, HSBP1, SENP6, ARID3B, R3HDM2, SPX, MRPL48,
SACK1C, SNX7, REL, GATD1, GAMT, MEA1, SMC1B, MAPK8IP1, KTI12, TBL1XR1, KRIT1, NUP42, SPATA46, PFKM, SMAD3, BOD1, AGR3, RNF169, BLVRB, CA4, POU2AF1, FBXW4, MN1, SH2B1, KBTBD4,
WDR5, PIGY, FIBIN, HOOK2, NHLH2, THYN1, ZCCHC9

Set: r10 part of the trigeminal column
